# tRNA-queuosine(34) beta-mannosyltransferase activity

Organism: Xenopus laevis
Source: Gene Ontology annotations
Aspect: molecular function
Evidence codes: IEA electronic annotation; ISS sequence or structural similarity

Catalysis of the reaction: GDP-alpha-D-mannose + queuosine34 in tRNA(Asp) = GDP + H+ + O-4''-alpha-D-mannosylqueuosine34 in tRNA(Asp).

Genes annotated directly (1):
- qtman.S (queuosine-tRNA mannosyltransferase S homeolog): enables, IEA; ISS

Identifier: GO:0016438
Parent terms: is a mannosyltransferase activity; is a catalytic activity, acting on a tRNA
